Organism: Macaca mulatta
Source: Gene Ontology annotations
Aspect: biological process
Evidence codes: IEA electronic annotation

Genes annotated directly (1):
- ATP13A1 (ATPase 13A1): involved in, IEA

Further genes annotated to more specific terms (1):
- ATAD1 (ATPase family AAA domain containing 1)

GO term: extraction of mislocalized protein from membrane
The removal of a mislocalized protein from a cellular membrane.
Identifier: GO:0140568
Parent terms: is a establishment of protein localization to membrane
Child terms with annotated genes: extraction of mislocalized protein from ER membrane (1); extraction of mislocalized protein from mitochondrial outer membrane (1)
